Organism: Bos taurus
Source: Gene Ontology annotations
Aspect: molecular function
Evidence codes: IBA biological aspect of ancestor; IEA electronic annotation; ISS sequence or structural similarity

Genes annotated directly (3):
- FUT1 (fucosyltransferase 1): enables, IEA; IBA
- FUT2 (fucosyltransferase 2): enables, IEA; ISS; IBA
- FUT2B (fucosyltransferase 2B): enables, IEA; IBA

GO term: galactoside 2-alpha-L-fucosyltransferase activity
Catalysis of the reaction: GDP-L-fucose + beta-D-galactosyl-R = GDP + alpha-L-fucosyl-(1,2)-beta-D-galactosyl-R.
Identifier: GO:0008107
Synonyms: alpha(1,2)-L-fucosyltransferase activity
Parent terms: is a alpha-(1,2)-fucosyltransferase activity
